GO term: catalytic complex
Species: Sus scrofa
Database: Gene Ontology annotations
Description: A protein complex which is capable of catalytic activity.
Identifier: GO:1902494
Synonyms: enzyme complex
Parent terms: is a protein-containing complex
Child terms with annotated genes: phosphopyruvate hydratase complex (4); histone deacetylase complex (69); classical-complement-pathway C3/C5 convertase complex (1); telomerase holoenzyme complex (17); fatty acid synthase complex (1); proteasome core complex (19); calcium- and calmodulin-dependent protein kinase complex (2); guanylate cyclase complex, soluble (1); 1-alkyl-2-acetylglycerophosphocholine esterase complex (3); phenylalanine-tRNA ligase complex (2); DNA topoisomerase type II (double strand cut, ATP-hydrolyzing) complex (2); endopeptidase Clp complex (2); aminoacyl-tRNA synthetase multienzyme complex (10); glutamate-cysteine ligase complex (2); dynein complex (44); beta-catenin destruction complex (9); glutamyl-tRNA(Gln) amidotransferase complex (3); Elg1 RFC-like complex (3); box H/ACA snoRNP complex (5); SUMO activating enzyme complex (2); ribonuclease H2 complex (3); DNA helicase complex (4); elongator holoenzyme complex (6); tricarboxylic acid cycle heteromeric enzyme complex (11); proton-transporting ATP synthase complex (34); mRNA editing complex (2); cytochrome complex (40); gamma-secretase complex (8); catalytic step 1 spliceosome (55); catalytic step 2 spliceosome (93); phosphopantothenoylcysteine decarboxylase complex (1); tRNA-splicing ligase complex (7); ripoptosome (3); ubiquinone biosynthesis complex (5); nonsense-mediated decay complex (1); glucosidase complex (2); phosphatase complex (48); ATPase complex (121); methylcrotonoyl-CoA carboxylase complex (2); endonuclease complex (43); exoribonuclease complex (22); GTPase complex (43); peptidase complex (110); beta-N-acetylhexosaminidase complex (1); oxidoreductase complex (150); transferase complex (804); DNA repair complex (22)
Aspect: cellular component
Further genes annotated only to more specific terms: 1574
Evidence codes: IEA electronic annotation

Genes annotated directly (1):
- EXT1 (exostosin glycosyltransferase 1): is active in, IEA

Genes annotated directly: part of, IEA (34):
HSD17B10 RNF168 PCCA TRMT10C RXYLT1 ATP6V0C PHF2 FKRP PPCS NEU2 A0A8D0NER3 DNMT3B TRNT1 FKTN A0A287BQB1 DECR1 GYG1 EEF1E1 GYS1 ARID5B TSLIG1 GRHPR DNMT3A GPIHBP1 UXS1
P3H4 A0A287BA99 SUCLA2 ATP6V0B SRCAP RTCB DNMT3L LPL P3H3
